CDK2 (cyclin dependent kinase 2)
Homo sapiens, KEA3, ARCHS4.coexp library

Content: genes co-expressed with the kinase across public RNA-seq samples

Co-expressed genes (300):
AHCY, AK2, AKT1, ALDOA, ALYREF, ANKRD52, ANLN, ANP32A, AP1S1, APH1A, ARFGAP1, ARHGAP11A, ATAD2, ATAD3A, ATP1A1, ATXN2L, BACE2, BAG6, BIRC7, BLTP2, BUB1B, CABLES1, CAD, CALR, CANX,
CARM1, CBX3, CBX3P7, CCAR2, CCNA2, CCT3, CCT4, CCT5, CCT7, CDC25A, CDC45, CDC6, CDCA5, CDCA8, CENPB, CENPO, CEP55, CHAF1A, CHD4, CHTF18, CKAP5, CLCN7, CLTC, CLUH, CPSF1,
CTNNB1, CYTH3, DAZAP1, DCT, DDB1, DDX11, DDX12P, DDX54, DEK, DHFR, DHX37, DHX9, DTL, DUS1L, DVL2, DYNC2I2, E2F1, EEF1G, EEF2, EIF3B, EIF3C, EIF4B, EIF4G1, EIF4H, EIF5A,
ENO1, ENTR1, ESPL1, EXO1, EXOC3, FANCI, FARP2, FEN1, FKBP4, FOXM1, FRG2DP, FUS, GALNT2, GANAB, GAPDH, GCN1, GPR143, GTF3C1, H2AX, HASPIN, HCFC1, HDAC1, HDGF, HIRA, HMG20B,
HNRNPAB, HNRNPF, HNRNPK, HNRNPL, HNRNPU, HNRNPUL1, HPS4, HSPA9, HSPD1, IARS2, ICMT, IGSF3, ILF3, IMPDH2, INCENP, INPPL1, INTS1, IPO4, IPO5, IPO7, IQGAP3, IRAK1, JPT2, KDM5C, KHSRP,
KIF11, KIF20A, KIF2C, KIF4A, KIFC1, KIRREL1, KPNB1, KRTAP19-1, LARP1, LMNB1, LMNB2, LONP1, LRPPRC, LRRC59, MAZ, MCM3, MCM4, MCM5, MCM6, MCM7, MDC1, MELK, MELTF, MFSD12, MITF,
MLEC, MOGS, MTA1, MTA2, MTHFD1, MYBBP1A, MYBL2, NACC1, NCAPD2, NCAPD3, NCAPG, NCAPG2, NCAPH, NELFB, NEMP1, NOC2L, NONO, NPLOC4, NSD2, NSUN2, NUP188, NUP205, OCA2, ORC1, PA2G4,
PAICS, PARP1, PCBP2, PCNA, PES1, PHB1, PHB2, PHF19, PILRB, PKM, PKMYT1, PKN3, PLCG1, PLEKHG4, PLK1, PLOD3, PLXNA1, PMEL, POLD1, POLD2, POLE, POM121, PPIA, PRAME, PRC1,
PRKCSH, PRKD3, PRKDC, PRMT1, PRPF8, PRRC2A, PSMD3, PYCR1, PYGB, RAB38, RACGAP1, RAD23B, RAD54L, RAI1, RANGAP1, RAVER1, RCC1, RCC2, RECQL4, REPIN1, RFC3, RPL4, RPL7A, RPL8, RRM1,
RRM2, SAE1, SAGE1, SCARB1, SCRIB, SEPTIN9, SERBP1, SF3B2, SF3B3, SHCBP1, SHMT2, SLC16A6, SLC24A5, SLC45A2, SLC4A2, SLC7A1, SMARCD2, SMC1A, SMC4, SMG5, SND1, SNRPA, SNRPB, SPAG5, SREBF2,
SRRT, SRSF1, SRSF2, SSRP1, ST3GAL4, STIP1, SYDE1, SZRD1, TAF1C, TBC1D16, TCF19, TCF3, TFAP2A, TFDP1, THOP1, TICRR, TIMELESS, TK1, TMPO, TNFRSF14, TOPBP1, TPX2, TRAF7, TRAP1, TRIM28,
TRIP13, TRPM1, TRRAP, TSSK5P, TTLL12, TTYH3, TUBA1B, TUBB, TYMS, TYRP1, U2AF2, UBE2S, USP5, VARS1, VAT1, WDR5, XPO1, XPOT, XRCC6, YBX1, YKT6, ZC3H7B, ZNF367, ZNF512B, ZWINT
